congenital chylothorax
Rattus norvegicus, Rat Genome Database disease ontology annotations

A pleural disease characterized by the accumulation of chyle within the pleural space leading to respiratory distress, malnutrition and immunological compromise, either immediately after birth or within the first few weeks of life.

Identifier: DOID:0060646
Synonyms: congenital hydrothorax
Parent terms: is a physical disorder; is a Chylothorax
Evidence codes: ISO sequence orthology; ISS sequence or structural similarity

Genes annotated directly (3):
- Elk3 (ETS transcription factor ELK3): ISS from MouseDO
- Itga9 (integrin subunit alpha 9): ISS from MouseDO
- Pkd1l1 (polycystin 1 like 1, transient receptor potential channel interacting): ISO from ClinVar PMID:25741868
